TRAJ56 (Homo sapiens): relations recorded in curated interaction databases

TRAJ56 interacts with CCAT1 (BioGRID) [PMID 34431227]; HDAC2 (BioGRID) [PMID 30737378]; TRIM31 (BioGRID) [PMID 34650049]; USP15 (BioGRID) [PMID 31952546].